# Prothrombin G20210A mutation

Organism: Homo sapiens
Source: Enrichr library DisGeNET
Set type: genes associated with a disease
Resource: https://www.disgenet.org

Genes (15):
FGB, SCN5A, COX8A, F2, SERPINE1, PRH2, ATD, MTHFR, SLC25A24, F5, PRH1, ANAPC1, CPB2, LPA, ACE
